Organism: Rattus norvegicus
Source: Rat Genome Database disease ontology annotations
Evidence codes: ISO sequence orthology

Genes annotated directly (5):
- Twnk (twinkle mtDNA helicase): ISO from CTD; ISO from ClinVar PMID:15668446; ISO from ClinVar PMID:25741868
- Fbn2 (fibrillin 2): ISO from ClinVar PMID:25326637
- Abca2 (ATP binding cassette subfamily A member 2): ISO from ClinVar
- Polg (DNA polymerase gamma, catalytic subunit): ISO from OMIM; ISO from ClinVar PMID:11431686; ISO from CTD PMID:17923349; 2 more
- Prickle2 (prickle planar cell polarity protein 2): ISO from ClinVar PMID:17576681; ISO from ClinVar PMID:24088041

Disease: sensory ataxic neuropathy, dysarthria, and ophthalmoparesis
A mitochondrial metabolism disease characterized by mitochondrial dysfunction resulting in adult onset of sensory ataxic neuropathy, dysarthria, and progressive external ophthalmoparesis that has material basis in homozygous or compound heterozygous mutation in POLG on 15q26.1.
Identifier: DOID:0111276
Synonyms: ataxia neuropathy spectrum; ATAXIA NEUROPATHY SPECTRUM DISORDERS; autosomal recessive sensory ataxic neuropathy with mitochondrial DNA deletions; EPM5; MIRAS; mitochondrial recessive ataxia syndrome
Parent terms: is a autosomal recessive disease; is a motor peripheral neuropathy; is a ophthalmoplegia; is a mitochondrial metabolism disease; is a progressive myoclonus epilepsy; is a Dysarthria
